# Human Exc L5-6 FEZF2 OR1L8

Organism: Homo sapiens
Source: Enrichr library Allen Brain Atlas 10x scRNA 2021
Set type: marker genes of a cell type
Resource: https://portal.brain-map.org/

Up-regulated or higher (892):
AAGAB AARS1 ABCB7 ABCB8 ABCD3 ABCD4 ABHD16A ABHD3 ABHD6 ABLIM3 ACADVL ACIN1 ACTR3 ACVR1B ADAM20 ADAP1 ADCY3 ADCY5 ADCY6 ADCYAP1R1 ADGRA1 AGAP3 AGPAT5 AHDC1 AHI1-DT
AIDA AK4 AKT2 ALG6 ALKBH1 ALOX12P2 ANKDD1A ANKRD36BP2 ANP32A AP2A2 APAF1 ARF1 ARHGAP23 ARHGAP27P1 ARHGAP35 ARHGDIA ARHGEF17 ARL10 ARL8A ARMH4 ARNT ARPC1A ARRB1 ARRDC1 ARSB
ARSK ASB8 ASNSD1 ATF1 ATF4 ATG16L1 ATP5IF1 ATP5MC2 ATP5MG ATXN3 AZI2 AZIN1 B3GAT3 BAZ1B BCAP31 BCLAF3 BDNF-AS BKGD BLOC1S2 BLTP2 BNIP3 BORCS5 BRD2 BRD4 BRI3BP
BROX BRSK2 BSDC1 BSG BTBD1 BTBD2 C1orf52 C1orf56 C5orf15 C6orf89 CABLES1 CAMLG CAMSAP1 CAP1 CAPN10 CAPNS1 CAPRIN1 CASKIN1 CBL CCDC144NL CCDC47 CCNL2 CCNT1 CD151 CD2AP
CD59 CDC16 CDC25B CDC37 CDC42BPB CDKL2 CENPT CENPW CEP15 CEP170B CEP250 CEP295 CERS4 CFAP44 CFL1 CGGBP1 CHD3 CHD8 CHIC2 CHKB-DT CIBAR1 CLCC1 CLDN12 CLNS1A CLPTM1
CMAS CNIH2 CNOT10 CNOT7 CNOT9 CNRIP1 CNTRL COG3 COMMD2 COMT COPB1 COPS2 COPS4 COX15 CPNE1 CPNE3 CPNE9 CPO CPT1C CREM CRLS1 CRYZL1 CSGALNACT2 CSNK1D CSNK1G2
CSRNP2 CSTB CTC1 CTDSPL2 CTNNBIP1 CTR9 CTSB CTSD CUL2 CWF19L2 CYB5B CYP4X1 CYP51A1 DAGLA DAGLB DAZAP1 DCAF7 DCP1A DCTN4 DDX3X DDX46 DDX50 DEGS1 DENND11 DENR
DHDDS DHX30 DHX34 DIABLO DIDO1 DISP1 DNAJB4 DNAJB9 DNAJC11 DNAJC5 DPY30 DSEL DYNLRB1 EAPP EBAG9 EBP ECE1 EDC3 EDC4 EDF1 EEF1AKMT2 EGLN1 EIF2AK2 EIF3A EIF4G1
ELOVL5 ELOVL7 ENPP4 ENSA ENTPD6 ENTR1 EPHB2 ERGIC1 ERGIC2 ERICH3 ESD EZH1 FABP3 FADS3 FAM120C FAM149B1 FAM153A FAM162A FAM163B FAM193B FAM66D FANCM FARP2 FBXL4 FBXO22
FBXO3 FBXO41 FDFT1 FDX2 FEM1B FERRY3 FEZ2 FIG4 FILIP1L FLNB FLOT1 FLOT2 FOXK1 FOXK2 FTCDNL1 GABARAP GANAB GARS1 GCLM GDE1 GEN1 GFM1 GFPT1 GFPT2 GHITM
GIPC1 GIT1 GK GKAP1 GLB1L3 GLT1D1 GLT8D1 GLYR1 GMPS GNA12 GNAI3 GNMT GOLGA3 GOSR1 GPR107 GPR135 GPR137B GPR162 GPR173 GRAMD1C GRAMD4 GRB2 GRIK5 GRSF1 GSTO2
GUF1 HAGH HARS1 HCFC1R1 HDAC3 HDHD5 HDLBP HEATR6 HERC2P2 HIC2 HID1 HIGD1A HIPK3 HM13 HNRNPH3 HNRNPL HNRNPM HNRNPUL1 HOOK1 HPS5 HSP90B1 HSPA13 ICE2 IDI1 IFNGR1
IFT25 IGFL4 IKZF5 IL34 ILRUN IMMP1L INPP5A IP6K1 IP6K2 IST1 ITGAV JAG2 JAKMIP3 JPH3 JPT1 KANTR KAT2A KBTBD12 KCNA6 KCNJ4 KDM2B KDM3B KDM7A KDSR KHDRBS1
KIFBP KLF8 KLHDC1 KLHDC3 KLHL22 KLHL4 KLHL9 KNDC1 KRTAP5-AS1 LAMP2 LARGE-AS1 LARP4 LCMT1 LDHA LEPR LIG4 LIMD2 LIMS1 LIN54 LIN7C LINC00665 LINC00674 LINC00907 LINC01089 LINC01359
LIPE-AS1 LMAN2L LMTK1 LMTK3 LOC100287944 LOC100288152 LOC100505715 LOC100506639 LOC100506860 LOC100507387 LOC100996724 LOC100996732 LOC101927027 LOC101927060 LOC101927080 LOC101927400 LOC101928438 LOC101928451 LOC101928704 LOC101929767 LOC101929959 LOC102723390 LOC105369477 LOC105369858 LOC105370247
LOC105370286 LOC105370587 LOC105371133 LOC105373568 LOC105373575 LOC105373801 LOC105373850 LOC105373942 LOC105374497 LOC105375331 LOC105375404 LOC105375550 LOC105375630 LOC105375688 LOC105376909 LOC105376968 LOC105377211 LOC105377329 LOC105378083 LOC105378663 LOC105379085 LOC202181 LOC284581 LOC285074 LOC440300
LOC643542 LOC728323 LRIG2 LRP1 LRP11 LRPAP1 LRRC37B LRRC37BP1 LRRC40 LRRC41 LRRC4B LRRTM2 LRSAM1 LSS LY6E-DT LYPLAL1 LYRM9 MADD MAN1B1 MAP1A MAP3K21 MAPRE3 MARK2 MARK4 MCFD2
MEAK7 MED10 MED15 MEGF8 MESD MEST METTL14 METTL26 MGC72080 MISO1 MLH1 MLXIPL MORC2 MORC3 MPHOSPH6 MRI1 MRPL41 MRPS25 MRPS27 MSL1 MSMO1 MTBP MTCL2 MTNAP1 MXD1
MYADM NAA15 NAA50 NAB1 NDST1 NDUFA6-DT NEIL1 NEURL1 NFE2L1 NFE2L2 NFXL1 NHLRC2 NHLRC3 NIPA1 NIPSNAP3B NIT2 NMD3 NME3 NOP58 NPHP4 NPIPA1 NPLOC4 NPTX2 NR2C2 NRBP2
NSMF NT5C3A NUCB1 NUFIP2 NUMBL NUP98 NXPE3 OR1J2 OR1L8 OR1Q1 P4HA1 P4HA2 PAIP2 PALM PANK3 PARG PARGP1 PCID2 PCMTD2 PCNT PCYOX1L PDCD4 PDE4A PDE6B PDIK1L
PDPK1 PEX14 PFKP PGBD1 PGP PHYKPL PI4KB PIK3R2 PIP4K2B PISD PKD1P6 PLAA PLBD2 PLEKHA3 PLGRKT PLPBP PNPLA7 POLG POLR2A POLR2J3 POMT1 PPDPF PPIL4 PPIP5K1 PPM1D
PPP1R37 PPP2R1B PPP2R3A PPP2R5B PPP4R2 PPP4R3A PPP6C PRANCR PRKCZ PRKRA PRORP PRPF3 PRPF39 PRR12 PRRC1 PRRC2A PRRG3 PSD PSMA6 PSMB7 PSMC6 PSMD11 PSMD3 PTCHD1 PTDSS1
PTDSS2 PTGES3 PTMA PTP4A2 PTPDC1 PURA PVR QPCT QRICH1 R3HCC1L RAB10 RAB14 RAB5A RAB9B RABAC1 RAC1 RAD17 RAD21 RAI1 RALGDS RAPGEF1 RASAL1 RASL10A RBKS RBL1
RBM10 RBM12B RBM4 RC3H1 RC3H2 RDH11 RESF1 RGS11 RHBDD2 RIMKLA RIMKLB RIOK3 RNF10 RNF121 RNF126 RNF138 RNF139 RNF169 RNF170 RNF185 RNF34 RO60 RP9P RPL23AP53 RPL34
RPN2 RRAGD RRM1 RRN3P3 RSBN1 RSRC2 RSU1 RTF1 RTTN RUNDC3A RUSF1 SACM1L SAE1 SAFB2 SAP18 SARNP SBDSP1 SCAND2P SCAP SDHAP3 SEC23B SEC61A2 SELENOF SELENOT SEMA4A
SEMA4D SENP2 SEPTIN3 SERAC1 SETDB2 SFXN3 SGSM2 SGTB SH3BGRL3 SH3BP5 SH3GL1 SIN3A SIN3B SKI SLBP SLC11A2 SLC12A6 SLC12A8 SLC18B1 SLC25A14 SLC25A17 SLC25A28 SLC25A4 SLC25A44 SLC26A11
SLC27A1 SLC2A3 SLC30A6 SLC30A7 SLC35A3 SLC37A3 SLC43A2 SLC71A1 SLC75A1 SLC7A6 SLC8A2 SLC9A6 SLC9D1 SLF2 SMAD4 SMARCA1 SMARCA5 SMARCC2 SMC3 SMG1P1 SMURF2 SNHG7 SNX1 SNX18 SNX2
SNX6 SOCS7 SPAST SPIN3 SPIRE2 SPRYD7 SPTLC1 SQSTM1 SSBP1 SSNA1 SSR1 ST13 ST3GAL2 STAC2 STAG2 STAM2 STARD10 STK24 STK25 STRAP STX17 STX18 STX2 STX3 SUGT1
SUMO3 SUSD6 SWT1 SYN1 SYNCRIP SYNGR3 SYNRG SYT12 TACC2 TAF4B TALDO1 TATDN1 TATDN3 TBC1D13 TBC1D2B TBCCD1 TBCEL TBP TBPL1 TCP11L1 TCTA TENT4A TENT4B TFDP1 TGOLN2
THAP2 THEM6 THOP1 THUMPD3-AS1 TIPRL TLK2 TM9SF2 TMED2 TMED8 TMEM145 TMEM151B TMEM161B TMEM179 TMEM184B TMEM205 TMEM219 TMEM38A TMEM87A TMEM87B TNFRSF21 TNPO3 TOLLIP TOMM70 TOPORS TOR1AIP1
TPI1 TPM4 TPPP TPR TRAM1 TRAPPC5 TRIM27 TRIM3 TRNAU1AP TRPV1 TSLIG3A TSPAN18 TTL TTYH3 TUBA4A TUBB TUBB4B TUFM TXNDC11 TXNDC15 TXNL1 UAP1 UBAP2 UBB UBE2J2
UBE2Q2P1 UBE2Q2P16 UCHL3 UFSP2 UGCG UGGT1 UHMK1 UNC45A UNKL UPF2 UPRT UQCC2 URB1 USE1 USF3 USP10 USP37 USP5 UTP6 VAPB VAV2 VKORC1L1 VPS26A VPS35 VRK3
VTA1 WAPL WASF2 WBP11 WBP1L WDR20 WDR41 WDR44 WDR47 WDR48 WDR59 WDSUB1 WSB2 WTAP XRCC4 XYLB YARS1 YIPF3 YIPF5 YPEL2 YTHDC1 YTHDF2 ZBED4 ZBTB4 ZBTB43
ZCCHC8 ZCRB1 ZDHHC18 ZFAND5 ZFP64 ZFP82 ZFR2 ZFTRAF1 ZFYVE1 ZMAT1 ZMIZ1 ZNF12 ZNF133 ZNF140 ZNF155 ZNF160 ZNF197 ZNF233 ZNF235 ZNF251 ZNF264 ZNF280B ZNF281 ZNF30 ZNF302
ZNF326 ZNF329 ZNF331 ZNF337-AS1 ZNF33B ZNF382 ZNF395 ZNF420 ZNF432 ZNF471 ZNF506 ZNF514 ZNF518B ZNF528 ZNF544 ZNF559-ZNF177 ZNF568 ZNF569 ZNF573 ZNF577 ZNF585B ZNF592 ZNF626 ZNF664-FAM101A ZNF667
ZNF708 ZNF709 ZNF711 ZNF721 ZNF736 ZNF749 ZNF767P ZNF786 ZNF790 ZNF793 ZNF84 ZNF841 ZNHIT6 ZNRF1 ZSCAN18 ZSCAN30 ZYX

Down-regulated or lower (9):
- VWC2 (von Willebrand factor C domain containing 2)
- SLC44A5 (solute carrier family 44 member 5)
- FRMD5 (FERM domain containing 5)
- NPAS3 (neuronal PAS domain protein 3)
- KCND2 (potassium voltage-gated channel subfamily D member 2)
- KCNAB1 (potassium voltage-gated channel subfamily A regulatory beta subunit 1)
- DAB1 (DAB adaptor protein 1)
- ALCAM (activated leukocyte cell adhesion molecule)
- CAMK2N1 (calcium/calmodulin dependent protein kinase II inhibitor 1)
